Gene set: Native American myopathy
Species: Homo sapiens
Database: Enrichr library Rare Diseases AutoRIF Gene Lists
Set type: genes associated with a disease
Resource: https://amp.pharm.mssm.edu/geneshot/

Genes (9):
- STAC (SH3 and cysteine rich domain)
- STAC3 (SH3 and cysteine rich domain 3)
- RYR2 (ryanodine receptor 2)
- RYR3 (ryanodine receptor 3)
- MTM1 (myotubularin 1)
- CAV1 (caveolin 1)
- CA2 (carbonic anhydrase 2)
- STAC2 (SH3 and cysteine rich domain 2)
- RYR1 (ryanodine receptor 1)
